Organism: Mus musculus
Source: miEAA, GO Annotations indirect mature

microRNAs (1):
mmu-miR-124-3p

microRNA set: Mpp10 complex (GO:0034457)
